GO term: CMP-N-acetylneuraminate metabolic process
Species: Canis lupus familiaris
Database: Gene Ontology annotations
Description: The chemical reactions and pathways involving CMP-N-acetylneuraminate, a substance composed of 5-(acetylamino)-3,5-dideoxy-D-glycero-D-galacto-non-3-ulosonic acid in glycosidic linkage with cytidine monophosphate.
Identifier: GO:0046381
Synonyms: CMP-N-acetylneuraminate metabolism
Parent terms: is a nucleotide-sugar metabolic process
Child terms with annotated genes: CMP-N-acetylneuraminate biosynthetic process (2)
Aspect: biological process
Evidence codes: IEA electronic annotation

Genes annotated directly (1):
- CMAH (cytidine monophospho-N-acetylneuraminic acid hydroxylase): involved in, IEA

Further genes annotated to more specific terms (2):
NANS, CMAS
